Organism: Homo sapiens
Source: miEAA, miRBase Seed family mature

microRNAs (2):
- hsa-miR-3184-5p
- hsa-miR-423-5p

microRNA set: GAGGGGC
